Organism: Aspergillus nidulans FGSC A4
Source: Gene Ontology annotations
Aspect: biological process
Evidence codes: IBA biological aspect of ancestor; IEA electronic annotation

Genes annotated directly (2):
- ANIA_10290 (pyridoxamine-phosphate oxidase PDX3): involved in, IEA
- ANIA_07017 (YggS family pyridoxal phosphate enzyme): involved in, IBA

Further genes annotated to more specific terms (4):
- ANIA_00270 (pyridoxal kinase)
- ANIA_02440 (ribose-5-phosphate isomerase RKI1)
- ANIA_06141 (putative pyridoxal 5'-phosphate synthase pyroB)
- pyroA (pyridoxine biosynthesis protein pyroA)

GO term: vitamin B6 metabolic process
The chemical reactions and pathways involving any of the vitamin B6 compounds: pyridoxal, pyridoxamine and pyridoxine and the active form, pyridoxal phosphate.
Identifier: GO:0042816
Synonyms: vitamin B6 metabolism
Parent terms: is a vitamin metabolic process; is a pyridine-containing compound metabolic process
Child terms with annotated genes: pyridoxine metabolic process (4); vitamin B6 biosynthetic process (5); pyridoxal 5'-phosphate metabolic process (4)
